# autosomal dominant intellectual developmental disorder 5

Organism: Xenopus tropicalis
Source: Alliance of Genome Resources disease annotations
Evidence codes: IEA electronic annotation

An autosomal dominant intellectual developmental disorder that has material basis in an autosomal dominant mutation of the SYNGAP1 gene on chromosome 6p21.32.

Associated genes (1):
- syngap1 (synaptic Ras GTPase activating protein 1): implicated via orthology, IEA based on SYNGAP1 (Hsa)

Identifier: DOID:0070035
Synonyms: autosomal dominant mental retardation 5; autosomal dominant non-syndromic intellectual disability 5; INTELLECTUAL DISABILITY, AUTOSOMAL DOMINANT 5; MRD5; SYNGAP1-RELATED CONDITION; SYNGAP1-RELATED DEVELOPMENTAL AND EPILEPTIC ENCEPHALOPATHY
Parent terms: is a autosomal dominant intellectual developmental disorder
